Organism: Homo sapiens
Source: miEAA, NPInter mature

microRNAs (1):
- hsa-miR-1197

microRNA set: RP11-20I23.1
